lentivirus
Homo sapiens, Harmonizome dataset GeneRIF Biological Term Annotations

Set type: biological term
Association: gene-biological term associations from literature-supported statements describing functions of genes
Measurement: association by literature curation

Genes (21):
ANGPT1, ATR, BMP2, CCNT1, CD46, FGF7, FLT4, GZMB, IFI16, MAPK8, MIR663A, MMP9, MTOR, NOS2, PROX1, SAMHD1, SLAMF1, TGFB1, TMBIM6, TRIM5, VEGFA
